Gene list: PMC6521546 F5
Species: Homo sapiens
Database: Enrichr library PFOCR Pathways 2023
Study: PMC6521546
Set type: genes read from a pathway figure of a published paper
Resource: https://pfocr.wikipathways.org/

Genes (13):
- AKT1 (AKT serine/threonine kinase 1)
- DEPTOR (DEP domain containing MTOR interacting protein)
- EIF4E (eukaryotic translation initiation factor 4E)
- EIF4E1B (eukaryotic translation initiation factor 4E family member 1B)
- EIF4E2 (eukaryotic translation initiation factor 4E family member 2)
- EIF4EBP1 (eukaryotic translation initiation factor 4E binding protein 1)
- MAPKAP1 (MAPK associated protein 1)
- MLST8 (MTOR associated protein MLST8)
- MTOR (mechanistic target of rapamycin kinase)
- RICTOR (RPTOR independent companion of MTOR complex 2)
- RPTOR (regulatory associated protein of MTOR complex 1)
- TELO2 (telomere maintenance 2)
- TTI1 (TELO2 interacting protein 1)
